Organism: Homo sapiens
Source: Harmonizome dataset GO Molecular Function Annotations 2023
Set type: molecular function
Association: gene-molecular function associations from curated gene annotations
Measurement: association by literature curation

Genes (7):
- STX3 (syntaxin 3)
- S100A9 (S100 calcium binding protein A9)
- ALOX5AP (arachidonate 5-lipoxygenase activating protein)
- S100A8 (S100 calcium binding protein A8)
- TMEM175 (transmembrane protein 175)
- PPARG (peroxisome proliferator activated receptor gamma)
- GPR31 (G protein-coupled receptor 31)

Gene set: arachidonic acid binding
Interacting selectively and non-covalently with arachidonic acid, a straight chain fatty acid with 20 carbon atoms and four double bonds per molecule. Arachidonic acid is the all-Z-(5,8,11,14)-isomer. (Gene Ontology, GO_0050544)
Link: http://amigo.geneontology.org/amigo/term/GO:0050544
